regulation of dephosphorylation
Homo sapiens, Harmonizome dataset GO Biological Process Annotations 2015

Any process that modulates the frequency, rate or extent of removal of phosphate groups from a molecule. (Gene Ontology, GO_0035303)

Link: http://amigo.geneontology.org/amigo/term/GO:0035303
Set type: biological process

Genes (121):
- ADORA1 (adenosine A1 receptor)
- AGTR2 (angiotensin II receptor type 2)
- AKAP6 (A-kinase anchoring protein 6)
- ANKLE2 (ankyrin repeat and LEM domain containing 2)
- ARFGEF3 (ARFGEF family member 3)
- BAG4 (BAG cochaperone 4)
- BMP2 (bone morphogenetic protein 2)
- CAMSAP3 (calmodulin regulated spectrin associated protein family member 3)
- CCDC8 (coiled-coil domain containing 8 subunit of 3M complex)
- CD2BP2 (CD2 cytoplasmic tail binding protein 2)
- CD300A (CD300a molecule)
- CDCA2 (cell division cycle associated 2)
- CHP1 (calcineurin like EF-hand protein 1)
- CHP2 (calcineurin like EF-hand protein 2)
- CHRM5 (cholinergic receptor muscarinic 5)
- CMYA5 (cardiomyopathy associated 5)
- CNEP1R1 (CTD nuclear envelope phosphatase 1 regulatory subunit 1)
- CNST (consortin, connexin sorting protein)
- CRY2 (cryptochrome circadian regulator 2)
- CSRNP2 (cysteine and serine rich nuclear protein 2)
- CSRNP3 (cysteine and serine rich nuclear protein 3)
- DLC1 (DLC1 Rho GTPase activating protein)
- DLG2 (discs large MAGUK scaffold protein 2)
- DLG3 (discs large MAGUK scaffold protein 3)
- DRD2 (dopamine receptor D2)
- DUSP26 (dual specificity phosphatase 26)
- ELFN1 (extracellular leucine rich repeat and fibronectin type III domain containing 1)
- ELFN2 (extracellular leucine rich repeat and fibronectin type III domain containing 2)
- ELL (elongation factor for RNA polymerase II)
- FARP1 (FERM, ARH/RhoGEF and pleckstrin domain protein 1)
- FKBP15 (FKBP prolyl isomerase family member 15)
- FKBP1A (FKBP prolyl isomerase 1A)
- FKBP1B (FKBP prolyl isomerase 1B)
- GBA1 (glucosylceramidase beta 1)
- GPATCH2 (G-patch domain containing 2)
- GPLD1 (glycosylphosphatidylinositol specific phospholipase D1)
- GRXCR1 (glutaredoxin and cysteine rich domain containing 1)
- HPN (hepsin)
- HSP90B1 (heat shock protein 90 beta family member 1)
- HTT (huntingtin)
- IFNG (interferon gamma)
- IGBP1 (immunoglobulin binding protein 1)
- INPP5K (inositol polyphosphate-5-phosphatase K)
- IQGAP1 (IQ motif containing GTPase activating protein 1)
- ITGA1 (integrin subunit alpha 1)
- ITGA2 (integrin subunit alpha 2)
- JAK2 (Janus kinase 2)
- KNL1 (kinetochore scaffold 1)
- LMTK3 (lemur tail kinase 3)
- MAGI2 (membrane associated guanylate kinase, WW and PDZ domain containing 2)
- MARF1 (meiosis regulator and mRNA stability factor 1)
- MASTL (microtubule associated serine/threonine kinase like)
- MEF2C (myocyte enhancer factor 2C)
- MPHOSPH10 (M-phase phosphoprotein 10)
- MYO1D (myosin ID)
- NCKAP1L (NCK associated protein 1 like)
- NIFK (nucleolar protein interacting with the FHA domain of MKI67)
- NPNT (nephronectin)
- NSMF (NMDA receptor synaptonuclear signaling and neuronal migration factor)
- NUAK1 (NUAK family kinase 1)
- OAZ3 (ornithine decarboxylase antizyme 3)
- PCDH11X (protocadherin 11 X-linked)
- PCIF1 (phosphorylated CTD interacting factor 1)
- PDGFRB (platelet derived growth factor receptor beta)
- PINK1 (PTEN induced kinase 1)
- PKMYT1 (protein kinase, membrane associated tyrosine/threonine 1)
- PLEK (pleckstrin)
- PPARGC1B (PPARG coactivator 1 beta)
- PPP1R12A (protein phosphatase 1 regulatory subunit 12A)
- PPP1R15A (protein phosphatase 1 regulatory subunit 15A)
- PPP1R16B (protein phosphatase 1 regulatory subunit 16B)
- PPP1R17 (protein phosphatase 1 regulatory subunit 17)
- PPP1R2 (protein phosphatase 1 regulatory inhibitor subunit 2)
- PPP1R26 (protein phosphatase 1 regulatory subunit 26)
- PPP1R27 (protein phosphatase 1 regulatory subunit 27)
- PPP1R35 (protein phosphatase 1 regulatory subunit 35)
- PPP1R36 (protein phosphatase 1 regulatory subunit 36)
- PPP1R37 (protein phosphatase 1 regulatory subunit 37)
- PPP1R42 (protein phosphatase 1 regulatory subunit 42)
- PPP1R7 (protein phosphatase 1 regulatory subunit 7)
- PPP2R5A (protein phosphatase 2 regulatory subunit B'alpha)
- PPP4R4 (protein phosphatase 4 regulatory subunit 4)
- PPP6R1 (protein phosphatase 6 regulatory subunit 1)
- PPP6R3 (protein phosphatase 6 regulatory subunit 3)
- PRKCD (protein kinase C delta)
- PTPA (protein phosphatase 2 phosphatase activator)
- RBM26 (RNA binding motif protein 26)
- RIMBP2 (RIMS binding protein 2)
- RIPK3 (receptor interacting serine/threonine kinase 3)
- RRP1B (ribosomal RNA processing 1B)
- SEMA4D (semaphorin 4D)
- SFI1 (SFI1 centrin binding protein)
- SH2D4A (SH2 domain containing 4A)
- SH3RF2 (SH3 domain containing ring finger 2)
- SLC7A14 (solute carrier family 7 member 14)
- SMAD3 (SMAD family member 3)
- SMG5 (SMG5 nonsense mediated mRNA decay factor)
- SMG6 (SMG6 nonsense mediated mRNA decay factor)
- SMG7 (SMG7 nonsense mediated mRNA decay factor)
- SMPD1 (sphingomyelin phosphodiesterase 1)
- SPOCD1 (SPOC domain containing 1)
- SPRED1 (sprouty related EVH1 domain containing 1)
- SYMPK (symplekin scaffold protein)
- SYTL2 (synaptotagmin like 2)
- TGFB1 (transforming growth factor beta 1)
- TGFB2 (transforming growth factor beta 2)
- TIPRL (TOR signaling pathway regulator)
- TMEM132D (transmembrane protein 132D)
- TMEM225 (transmembrane protein 225)
- TNF (tumor necrosis factor)
- TSC1 (TSC complex subunit 1)
- TSKS (testis specific serine kinase substrate)
- UBN1 (ubinuclein 1)
- URI1 (URI1 prefoldin like chaperone)
- VRK3 (VRK serine/threonine kinase 3)
- WDR81 (WD repeat domain 81)
- WNK1 (WNK lysine deficient protein kinase 1)
- YWHAB (tyrosine 3-monooxygenase/tryptophan 5-monooxygenase activation protein beta)
- YWHAE (tyrosine 3-monooxygenase/tryptophan 5-monooxygenase activation protein epsilon)
- ZCCHC9 (zinc finger CCHC-type containing 9)
- ZFYVE1 (zinc finger FYVE-type containing 1)
